Transcription factor: HOXD10 (homeobox D10)
Species: Homo sapiens
Database: ChEA3 tissue library, endocrine glands
Content: genes co-expressed with the factor in samples of this tissue

Co-expressed genes (300):
RPS15AP12, FAUP2, RP11-129B9.1, CXorf58, PAX3, DNAJC5G, ACTG1P19, DDX50P2, PCDHB17P, OR8B6P, GARIN1B, RP11-1072N2.2, RP11-138H8.4, RP11-560B16.5, OR13C3, RP13-580B18.2, GNMT, SPO11, RP11-123M21.2, RP11-366M4.17, RPS3AP1, HERC2P7, RPS24P17, HORMAD2, HSPD1P11,
RPL12P34, OR3A1, ENSAP1, AC098831.4, OR8B7P, HMGA1P3, DRGX, MTMR8, SLC8A3, GABARAPL3, RP3-514P16.1, RP3-399J4.2, HNRNPA3P12, FHP1, SYNGR4, NPM1P35, RP11-467L19.8, RP11-266L9.1, RP11-295H24.3, RP11-603B24.1, RANP4, PRG4, AC108039.1, RP11-6B6.3, RPL23AP62,
DNMT3L, SMC1B, RP5-1107A17.2, RPL23AP28, DBNDD1, RP11-277P12.6, RPL6P25, MGAT4EP, RP11-65N13.6, SHC1P2, ZDHHC22, SPATA22, DRC7, BEST2, RP11-149F8.3, PCDHB5, TPI1P1, DDX50, TCP11, PXDNL, RLN2, RPS4XP9, TNNI3K, RAD51AP2, RP11-177B4.1,
CCR6, RPSAP18, RPS24P13, PCDHB18P, TPM3P9, SUGT1P2, RP11-567M21.3, CYLC2, LAMB4, CACNG2, PAGE2B, AC008686.1, UBTFL9, BACH2, TMEM39A, FMNL1, HORMAD1, RP11-257K9.8, TEN1, ANP32BP3, RUNX3, CFAP210, RP11-349N19.2, SVOP, AL928654.7,
RP11-307L3.2, RBM8B, CKLF-CMTM1, AL592183.1, ACSM6, RPL5P12, FBXO45, RP1-89D4.1, REEP1, TEN1-CDK3, FH, RPL23AP24, MTND1P32, SLC22A3, BCAT2, TERB1, AC115617.2, TBX6, AL360294.1, H2AC1, LINC03042, TP73, RPSAP29, WASH4P, CH17-5A7.1,
RP5-890O15.3, CFAP410, PRR16, IL12B, AXDND1, ARHGAP42P5, ARSG, DNAJC21, NANOGP1, CCNB1IP1, SLC6A20, RP11-680E19.1, MCTS2, APELA, SUN3, CABP4, AC009487.6, PRAME, C22orf46P, ADH6, RP11-1113L8.6, LUZP4, DNAH3, RP11-43P5.1, TAFA3,
DCAF4L2, EGLN3, DUX4L19, RP11-290L7.5, LINC00933, SCN11A, CCDC28A-AS1, LRRC37A9P, KLRK1, GABRP, FHIT, IL10, TRIM16, SEC11A, RRP1B, RPSAP53, AADAT, CLN8, B4GAT1, SCGB2A2, TMEM109, RP11-592N21.1, RP11-462B18.1, FADS6, TPM4P1,
DNAL1, OTC, SH2D1B, RPS6P21, RPGRIP1, ZNF354C, IL40, ZGLP1, RP11-941H19.1, ARGFXP2, FLG2, TFB1M, RP5-828K20.1, LYPD4, SPEF2, ANGPT4, SLC25A48, RPS6KL1, SRGAP1, NCR1, RP11-29O13.1, NEIL2, LRRC46, SUSD5, PNPLA5,
AC026248.1, C3orf18, BUB1, CTB-159G17.4, APOBEC3G, SKOR1, PRRG3, RBFOX3, FGF23, PHAX, CALM2P2, CHST5, TBX5, RP1-27O5.3, LPAR4, PMS2P9, POLL, GPR85, C19orf67, AC073055.2, G6PC1, LRRC4C, RP11-290O12.1, REG3A, VIL1,
C1QBP, GALNT4, RPSAP74, HTATSF1P1, RPL12P4, LRRC34, CPAP, TP63, PCDHGA10, TTL, MAGEA11, BCOR, GALK2, CREG2, IFT88, FAM133A, RP11-113I24.1, NPAP1P3, UBTFL11, ANKRD16, GP2, DIS3L, SALL4, TBC1D3P2, FZD7,
CNKSR2, TEX11, RP11-307P22.1, ARHGEF26, SOHLH2, AC023283.1, MYOG, DDX4, FLRT1, RPL31P2, C10orf95, NANOS3, MIXL1, RP11-492D6.3, SEPTIN12, GTF3C2, PDGFA, MAEL, RPL12P13, KCNJ15, ST13P5, EXOSC6, RP5-994D16.12, UCKL1, GMFB,
ANXA13, PLD5, GVQW1, RP3-499B10.3, AC000367.1, RASGEF1B, SSR1, MOGAT3, RGPD3, ZNF490, AC104389.2, KCNMB1, KCNK10, AC006335.11, RP11-473P24.2, ZNF280C, RP11-312J18.5, YWHAQP5, EEF1A1P31, CHMP4B, HMGN1P14, PHACTR1, COL9A1, PIGH, RP11-38O23.4
